small rna loading onto risc
Homo sapiens, Harmonizome dataset GO Biological Process Annotations 2015

The process in which a single-stranded small RNA associates with the RNA-initiated silencing complex (RISC); occurs as part of a process of gene silencing by small RNA. (Gene Ontology, GO_0070922)

Link: http://amigo.geneontology.org/amigo/term/GO:0070922
Set type: biological process

Genes (8):
AGO2, ADAR, AGO1, AGO3, DICER1, AGO4, CLP1, TARBP2
